Neuro-Behcet Disease
Homo sapiens, Harmonizome dataset DisGeNET Gene-Disease Associations

Link: https://www.disgenet.org/browser/0/1/0/C0858762
Set type: disease
Association: gene-disease associations curated from genetic association studies
Measurement: genetic association by data aggregation from genome-wide association and other genetic association studies

Genes (14):
- TNF (tumor necrosis factor)
- DEFA1B (defensin alpha 1B)
- IL6 (interleukin 6)
- CPLX1 (complexin 1)
- CHRM3 (cholinergic receptor muscarinic 3)
- MBL2 (mannose binding lectin 2)
- GATA3 (GATA binding protein 3)
- TNFSF13B (TNF superfamily member 13b)
- MEFV (MEFV innate immunity regulator, pyrin)
- IL4 (interleukin 4)
- MOG (myelin oligodendrocyte glycoprotein)
- TNFRSF13C (TNF receptor superfamily member 13C)
- TSPO (translocator protein)
- IL10 (interleukin 10)
